# positive regulation of cytoplasmic translation (GO:2000767)

Organism: Homo sapiens
Source: miEAA, GO Annotations indirect mature

microRNAs (709):
hsa-let-7a-3p hsa-let-7a-5p hsa-let-7b-3p hsa-let-7b-5p hsa-let-7c-3p hsa-let-7c-5p hsa-let-7d-5p hsa-let-7e-5p hsa-let-7f-1-3p hsa-let-7f-2-3p hsa-let-7f-5p hsa-let-7g-5p hsa-let-7i-5p hsa-miR-1-3p hsa-miR-100-3p hsa-miR-100-5p hsa-miR-101-3p hsa-miR-101-5p hsa-miR-106a-5p hsa-miR-106b-5p hsa-miR-107 hsa-miR-10a-5p hsa-miR-10b-5p hsa-miR-1185-1-3p hsa-miR-1185-2-3p
hsa-miR-1185-5p hsa-miR-1202 hsa-miR-1205 hsa-miR-122-5p hsa-miR-1224-5p hsa-miR-1226-3p hsa-miR-1227-3p hsa-miR-1229-3p hsa-miR-1233-5p hsa-miR-1238-5p hsa-miR-124-3p hsa-miR-1245b-3p hsa-miR-1249-5p hsa-miR-1252-3p hsa-miR-1252-5p hsa-miR-1256 hsa-miR-125a-5p hsa-miR-125b-5p hsa-miR-1260b hsa-miR-1266-3p hsa-miR-1267 hsa-miR-1270 hsa-miR-1273h-5p hsa-miR-1275 hsa-miR-1277-5p
hsa-miR-128-3p hsa-miR-1285-3p hsa-miR-1286 hsa-miR-1292-5p hsa-miR-1295a hsa-miR-1296-3p hsa-miR-1296-5p hsa-miR-1301-3p hsa-miR-1302 hsa-miR-1304-3p hsa-miR-1307-3p hsa-miR-1321 hsa-miR-133a-3p hsa-miR-133a-5p hsa-miR-133b hsa-miR-137-3p hsa-miR-138-5p hsa-miR-140-5p hsa-miR-141-3p hsa-miR-143-5p hsa-miR-144-3p hsa-miR-146b-5p hsa-miR-148b-3p hsa-miR-149-3p hsa-miR-149-5p
hsa-miR-153-5p hsa-miR-1537-3p hsa-miR-1537-5p hsa-miR-1538 hsa-miR-155-5p hsa-miR-1587 hsa-miR-15a-5p hsa-miR-15b-5p hsa-miR-16-1-3p hsa-miR-16-5p hsa-miR-17-3p hsa-miR-17-5p hsa-miR-181a-5p hsa-miR-183-5p hsa-miR-184 hsa-miR-185-3p hsa-miR-185-5p hsa-miR-186-5p hsa-miR-18a-3p hsa-miR-18a-5p hsa-miR-18b-3p hsa-miR-190a-3p hsa-miR-190a-5p hsa-miR-190b-5p hsa-miR-191-5p
hsa-miR-192-5p hsa-miR-193a-5p hsa-miR-193b-3p hsa-miR-195-5p hsa-miR-196a-3p hsa-miR-196a-5p hsa-miR-196b-5p hsa-miR-197-3p hsa-miR-198 hsa-miR-199a-3p hsa-miR-199b-3p hsa-miR-19a-3p hsa-miR-19a-5p hsa-miR-19b-1-5p hsa-miR-19b-2-5p hsa-miR-19b-3p hsa-miR-200a-5p hsa-miR-200b-3p hsa-miR-200b-5p hsa-miR-200c-3p hsa-miR-200c-5p hsa-miR-204-5p hsa-miR-2054 hsa-miR-208a-5p hsa-miR-208b-5p
hsa-miR-20a-5p hsa-miR-20b-5p hsa-miR-2110 hsa-miR-2113 hsa-miR-2117 hsa-miR-214-5p hsa-miR-218-5p hsa-miR-219b-3p hsa-miR-219b-5p hsa-miR-221-3p hsa-miR-221-5p hsa-miR-222-3p hsa-miR-2276-3p hsa-miR-2355-5p hsa-miR-23a-3p hsa-miR-23b-3p hsa-miR-2467-3p hsa-miR-25-3p hsa-miR-25-5p hsa-miR-2681-3p hsa-miR-26a-5p hsa-miR-26b-5p hsa-miR-27b-3p hsa-miR-296-3p hsa-miR-298
hsa-miR-29a-3p hsa-miR-29b-3p hsa-miR-29c-3p hsa-miR-302b-5p hsa-miR-302d-5p hsa-miR-302f hsa-miR-30a-3p hsa-miR-30a-5p hsa-miR-30b-3p hsa-miR-30c-1-3p hsa-miR-30c-2-3p hsa-miR-30c-5p hsa-miR-30d-3p hsa-miR-30e-3p hsa-miR-31-5p hsa-miR-3116 hsa-miR-3120-5p hsa-miR-3121-3p hsa-miR-3122 hsa-miR-3123 hsa-miR-3124-3p hsa-miR-3126-5p hsa-miR-3129-5p hsa-miR-3133 hsa-miR-3135b
hsa-miR-3143 hsa-miR-3144-5p hsa-miR-3145-5p hsa-miR-3147 hsa-miR-3148 hsa-miR-3150a-3p hsa-miR-3154 hsa-miR-3160-3p hsa-miR-3163 hsa-miR-3176 hsa-miR-3179 hsa-miR-3180-5p hsa-miR-3187-3p hsa-miR-3187-5p hsa-miR-3191-3p hsa-miR-32-5p hsa-miR-3202 hsa-miR-320a-3p hsa-miR-320b hsa-miR-320c hsa-miR-320d hsa-miR-320e hsa-miR-323a-3p hsa-miR-324-3p hsa-miR-326
hsa-miR-328-3p hsa-miR-328-5p hsa-miR-329-5p hsa-miR-330-3p hsa-miR-330-5p hsa-miR-335-5p hsa-miR-338-3p hsa-miR-340-5p hsa-miR-34a-3p hsa-miR-34a-5p hsa-miR-34c-5p hsa-miR-3529-5p hsa-miR-3605-5p hsa-miR-3611 hsa-miR-3613-3p hsa-miR-3618 hsa-miR-3620-5p hsa-miR-363-3p hsa-miR-363-5p hsa-miR-3646 hsa-miR-3652 hsa-miR-3658 hsa-miR-3659 hsa-miR-3661 hsa-miR-3662
hsa-miR-3664-5p hsa-miR-3668 hsa-miR-367-3p hsa-miR-367-5p hsa-miR-3672 hsa-miR-3675-3p hsa-miR-3678-3p hsa-miR-3679-5p hsa-miR-3680-3p hsa-miR-3684 hsa-miR-3688-3p hsa-miR-3688-5p hsa-miR-3689a-3p hsa-miR-3689b-3p hsa-miR-3689c hsa-miR-3689d hsa-miR-369-3p hsa-miR-3692-5p hsa-miR-370-3p hsa-miR-374c-5p hsa-miR-375-3p hsa-miR-376a-5p hsa-miR-377-5p hsa-miR-378a-3p hsa-miR-378g
hsa-miR-379-5p hsa-miR-382-5p hsa-miR-3909 hsa-miR-3913-5p hsa-miR-3915 hsa-miR-3919 hsa-miR-3922-3p hsa-miR-3924 hsa-miR-3927-3p hsa-miR-3928-3p hsa-miR-3935 hsa-miR-3942-3p hsa-miR-3945 hsa-miR-3972 hsa-miR-3973 hsa-miR-3978 hsa-miR-409-3p hsa-miR-410-3p hsa-miR-412-3p hsa-miR-423-3p hsa-miR-423-5p hsa-miR-425-5p hsa-miR-4252 hsa-miR-4253 hsa-miR-4254
hsa-miR-4260 hsa-miR-4263 hsa-miR-4265 hsa-miR-4271 hsa-miR-4277 hsa-miR-4282 hsa-miR-429 hsa-miR-4296 hsa-miR-4298 hsa-miR-4306 hsa-miR-4307 hsa-miR-432-3p hsa-miR-432-5p hsa-miR-4322 hsa-miR-4325 hsa-miR-4329 hsa-miR-4422 hsa-miR-4425 hsa-miR-4429 hsa-miR-4430 hsa-miR-4432 hsa-miR-4433a-3p hsa-miR-4433a-5p hsa-miR-4433b-5p hsa-miR-4434
hsa-miR-4435 hsa-miR-4436a hsa-miR-4447 hsa-miR-4450 hsa-miR-4451 hsa-miR-4458 hsa-miR-4472 hsa-miR-4474-3p hsa-miR-4481 hsa-miR-4486 hsa-miR-4487 hsa-miR-4492 hsa-miR-4498 hsa-miR-449c-3p hsa-miR-4500 hsa-miR-4502 hsa-miR-4504 hsa-miR-4505 hsa-miR-450a-1-3p hsa-miR-450a-2-3p hsa-miR-450b-5p hsa-miR-4510 hsa-miR-4516 hsa-miR-4517 hsa-miR-4522
hsa-miR-4524a-3p hsa-miR-4524b-3p hsa-miR-4525 hsa-miR-4531 hsa-miR-4533 hsa-miR-4534 hsa-miR-4536-3p hsa-miR-4537 hsa-miR-454-5p hsa-miR-455-3p hsa-miR-4638-5p hsa-miR-4639-5p hsa-miR-4644 hsa-miR-4648 hsa-miR-4650-3p hsa-miR-4650-5p hsa-miR-4651 hsa-miR-4652-3p hsa-miR-4652-5p hsa-miR-4654 hsa-miR-4656 hsa-miR-4662a-3p hsa-miR-4663 hsa-miR-4665-5p hsa-miR-4668-5p
hsa-miR-4675 hsa-miR-4684-5p hsa-miR-4689 hsa-miR-4694-3p hsa-miR-4695-5p hsa-miR-4696 hsa-miR-4701-5p hsa-miR-4705 hsa-miR-4709-3p hsa-miR-4718 hsa-miR-4720-5p hsa-miR-4722-5p hsa-miR-4723-5p hsa-miR-4725-3p hsa-miR-4727-3p hsa-miR-4728-3p hsa-miR-4728-5p hsa-miR-4729 hsa-miR-4731-5p hsa-miR-4733-3p hsa-miR-4739 hsa-miR-4741 hsa-miR-4743-3p hsa-miR-4745-3p hsa-miR-4745-5p
hsa-miR-4747-5p hsa-miR-4753-3p hsa-miR-4756-3p hsa-miR-4756-5p hsa-miR-4758-5p hsa-miR-4761-3p hsa-miR-4763-5p hsa-miR-4767 hsa-miR-4768-3p hsa-miR-4769-5p hsa-miR-4774-5p hsa-miR-4789-3p hsa-miR-4789-5p hsa-miR-4793-3p hsa-miR-4799-3p hsa-miR-484 hsa-miR-485-5p hsa-miR-488-5p hsa-miR-490-3p hsa-miR-491-5p hsa-miR-493-3p hsa-miR-494-3p hsa-miR-495-3p hsa-miR-4999-5p hsa-miR-5000-3p
hsa-miR-5001-5p hsa-miR-5006-5p hsa-miR-5007-3p hsa-miR-5008-5p hsa-miR-501-5p hsa-miR-5010-3p hsa-miR-5010-5p hsa-miR-5011-5p hsa-miR-504-3p hsa-miR-5047 hsa-miR-505-3p hsa-miR-507 hsa-miR-5094 hsa-miR-510-3p hsa-miR-5100 hsa-miR-517a-3p hsa-miR-517b-3p hsa-miR-517c-3p hsa-miR-5186 hsa-miR-5189-3p hsa-miR-5189-5p hsa-miR-5192 hsa-miR-5195-5p hsa-miR-5196-5p hsa-miR-5197-5p
hsa-miR-519a-3p hsa-miR-519b-3p hsa-miR-519c-3p hsa-miR-519d-3p hsa-miR-520a-5p hsa-miR-520g-3p hsa-miR-520h hsa-miR-525-5p hsa-miR-526b-3p hsa-miR-526b-5p hsa-miR-539-5p hsa-miR-542-3p hsa-miR-543 hsa-miR-548a-3p hsa-miR-548a-5p hsa-miR-548aa hsa-miR-548ab hsa-miR-548ac hsa-miR-548ad-5p hsa-miR-548ae-3p hsa-miR-548ae-5p hsa-miR-548ah-3p hsa-miR-548aj-3p hsa-miR-548ak hsa-miR-548am-3p
hsa-miR-548am-5p hsa-miR-548ao-5p hsa-miR-548ap-3p hsa-miR-548ap-5p hsa-miR-548aq-3p hsa-miR-548aq-5p hsa-miR-548ar-3p hsa-miR-548ar-5p hsa-miR-548as-3p hsa-miR-548as-5p hsa-miR-548at-3p hsa-miR-548at-5p hsa-miR-548au-5p hsa-miR-548av-3p hsa-miR-548ax hsa-miR-548ay-3p hsa-miR-548ay-5p hsa-miR-548az-3p hsa-miR-548az-5p hsa-miR-548b-5p hsa-miR-548bb-3p hsa-miR-548bb-5p hsa-miR-548c-3p hsa-miR-548c-5p hsa-miR-548d-3p
hsa-miR-548d-5p hsa-miR-548e-3p hsa-miR-548f-3p hsa-miR-548g-3p hsa-miR-548h-3p hsa-miR-548h-5p hsa-miR-548i hsa-miR-548j-3p hsa-miR-548j-5p hsa-miR-548o-5p hsa-miR-548s hsa-miR-548t-3p hsa-miR-548t-5p hsa-miR-548w hsa-miR-548x-3p hsa-miR-548y hsa-miR-548z hsa-miR-550a-3p hsa-miR-551b-5p hsa-miR-552-3p hsa-miR-557 hsa-miR-5572 hsa-miR-5579-5p hsa-miR-558 hsa-miR-5580-3p
hsa-miR-5582-3p hsa-miR-5583-3p hsa-miR-5588-5p hsa-miR-559 hsa-miR-561-3p hsa-miR-564 hsa-miR-5680 hsa-miR-5681a hsa-miR-5681b hsa-miR-5682 hsa-miR-5683 hsa-miR-5688 hsa-miR-5689 hsa-miR-5692a hsa-miR-5698 hsa-miR-570-3p hsa-miR-5703 hsa-miR-576-5p hsa-miR-577 hsa-miR-578 hsa-miR-5787 hsa-miR-584-3p hsa-miR-585-5p hsa-miR-588 hsa-miR-596
hsa-miR-597-3p hsa-miR-600 hsa-miR-605-5p hsa-miR-6075 hsa-miR-608 hsa-miR-6085 hsa-miR-6086 hsa-miR-6089 hsa-miR-612 hsa-miR-6124 hsa-miR-6125 hsa-miR-6127 hsa-miR-6129 hsa-miR-6130 hsa-miR-6131 hsa-miR-6133 hsa-miR-6134 hsa-miR-615-3p hsa-miR-617 hsa-miR-620 hsa-miR-625-5p hsa-miR-630 hsa-miR-631 hsa-miR-637 hsa-miR-642a-3p
hsa-miR-642b-3p hsa-miR-642b-5p hsa-miR-6499-3p hsa-miR-6505-3p hsa-miR-651-3p hsa-miR-6510-3p hsa-miR-6513-5p hsa-miR-6514-3p hsa-miR-6515-5p hsa-miR-6516-5p hsa-miR-652-3p hsa-miR-655-3p hsa-miR-655-5p hsa-miR-656-3p hsa-miR-658 hsa-miR-665 hsa-miR-6730-3p hsa-miR-6730-5p hsa-miR-6731-5p hsa-miR-6732-3p hsa-miR-6732-5p hsa-miR-6741-3p hsa-miR-6744-5p hsa-miR-6745 hsa-miR-6747-3p
hsa-miR-6751-5p hsa-miR-6752-5p hsa-miR-6756-5p hsa-miR-6758-5p hsa-miR-6759-5p hsa-miR-6763-5p hsa-miR-6766-5p hsa-miR-6770-5p hsa-miR-6771-3p hsa-miR-6778-5p hsa-miR-6779-5p hsa-miR-6780a-3p hsa-miR-6780a-5p hsa-miR-6780b-5p hsa-miR-6782-3p hsa-miR-6785-5p hsa-miR-6788-5p hsa-miR-6790-3p hsa-miR-6793-3p hsa-miR-6795-3p hsa-miR-6795-5p hsa-miR-6796-5p hsa-miR-6797-5p hsa-miR-6798-3p hsa-miR-6799-5p
hsa-miR-6803-5p hsa-miR-6804-5p hsa-miR-6807-5p hsa-miR-6809-3p hsa-miR-6810-5p hsa-miR-6811-3p hsa-miR-6813-5p hsa-miR-6814-5p hsa-miR-6822-3p hsa-miR-6826-3p hsa-miR-6826-5p hsa-miR-6829-5p hsa-miR-6831-3p hsa-miR-6831-5p hsa-miR-6832-5p hsa-miR-6835-3p hsa-miR-6842-5p hsa-miR-6846-5p hsa-miR-6848-5p hsa-miR-6851-5p hsa-miR-6852-3p hsa-miR-6854-5p hsa-miR-6856-5p hsa-miR-6857-5p hsa-miR-6858-5p
hsa-miR-6860 hsa-miR-6861-3p hsa-miR-6862-5p hsa-miR-6864-3p hsa-miR-6870-5p hsa-miR-6871-3p hsa-miR-6875-5p hsa-miR-6878-5p hsa-miR-6880-5p hsa-miR-6883-3p hsa-miR-6883-5p hsa-miR-6884-5p hsa-miR-6885-3p hsa-miR-6885-5p hsa-miR-6887-3p hsa-miR-6887-5p hsa-miR-6888-3p hsa-miR-6888-5p hsa-miR-6890-3p hsa-miR-6894-5p hsa-miR-7-1-3p hsa-miR-7-2-3p hsa-miR-7-5p hsa-miR-7106-5p hsa-miR-7108-5p
hsa-miR-7109-5p hsa-miR-7110-5p hsa-miR-7111-5p hsa-miR-7112-5p hsa-miR-7154-3p hsa-miR-7156-3p hsa-miR-7158-5p hsa-miR-7159-3p hsa-miR-7160-3p hsa-miR-7160-5p hsa-miR-7162-3p hsa-miR-744-5p hsa-miR-760 hsa-miR-762 hsa-miR-764 hsa-miR-765 hsa-miR-766-3p hsa-miR-766-5p hsa-miR-769-5p hsa-miR-7703 hsa-miR-7705 hsa-miR-7847-3p hsa-miR-7850-5p hsa-miR-7851-3p hsa-miR-7852-3p
hsa-miR-7854-3p hsa-miR-7978 hsa-miR-802 hsa-miR-8063 hsa-miR-8069 hsa-miR-8073 hsa-miR-8077 hsa-miR-8080 hsa-miR-8085 hsa-miR-8088 hsa-miR-8485 hsa-miR-873-5p hsa-miR-877-3p hsa-miR-887-5p hsa-miR-888-3p hsa-miR-889-3p hsa-miR-891a-3p hsa-miR-891b hsa-miR-892c-5p hsa-miR-9-5p hsa-miR-92a-2-5p hsa-miR-92a-3p hsa-miR-92b-3p hsa-miR-92b-5p hsa-miR-93-3p
hsa-miR-93-5p hsa-miR-935 hsa-miR-936 hsa-miR-939-3p hsa-miR-942-3p hsa-miR-96-3p hsa-miR-98-3p hsa-miR-98-5p hsa-miR-99b-5p
